Organism: Saccharomyces cerevisiae S288C
Source: Gene Ontology annotations
Aspect: cellular component
Evidence codes: IEA electronic annotation

Genes annotated directly: part of, IEA (4):
- RPC19
- RPO31
- RPA12
- RPB3

Further genes annotated to more specific terms (74):
RPC11, TAF13, CDC73, RPC34, RPB8, TAF6, RPB11, RET1, RAD3, TAF11, RPA135, TOA1, TAF8, TFA1, SSL2, RPA14, POL12, RPO26, RPB4, RPC40, RPC10, TAF14, RPO21, RPC31, KIN28,
TOA2, RPA34, RPB10, SSL1, TFB4, RPB2, TAF5, TFB5, RPC37, TAF7, SAS5, TFG1, RPA190, LEO1, SPT15, TFA2, TAF2, TAF12, TAF9, SPN1, RPC82, PRI2, MTF1, CCL1, TAF4,
TFB3, TFG2, CCR4, RPO41, RTF1, RPB7, TAF3, TFB6, RPA43, RPB9, POL1, PRI1, TFB2, RPC53, RPC25, TAF1, CTR9, HPR1, RPB5, RPA49, TAF10, RPC17, TFB1, PAF1

GO term: DNA-directed RNA polymerase complex
A protein complex that possesses DNA-directed RNA polymerase activity.
Identifier: GO:0000428
Parent terms: is a RNA polymerase complex
Child terms with annotated genes: RNA polymerase III complex (17); RNA polymerase I complex (14); mitochondrial DNA-directed RNA polymerase complex (2); nuclear DNA-directed RNA polymerase complex (57)
